Compound: PRETOMANID
Species: Homo sapiens
Database: Probes & Drugs

Targets (8):
- LSR2: other
- EFPA: other
- FAS (Fas cell surface death receptor): other
- CMAA1: inhibitor
- CMAA2: inhibitor
- CHRM1 (cholinergic receptor muscarinic 1): cellular pActivity 4.97
- PCAA: inhibitor
- INHA (inhibin subunit alpha): other
